Myosin light chains, class 1
Homo sapiens, HGNC gene groups

Identifier: HGNC group 2039
Parent terms: subgroup of Myosin light chains (MYL); subgroup of EF-hand domain containing

Members (5):
MYL1, MYL3, MYL4, MYL6, MYL6B
